bis(5'-adenosyl)-pentaphosphatase activity
Aspergillus nidulans FGSC A4, Gene Ontology annotations

Catalysis of the reaction: P1-P6-bis(5'-adenosyl) pentaphosphate + H2O = AMP + adenosine 5'-tetraphosphate.

Identifier: GO:0034432
Synonyms: AP(5)A hydrolase activity; AP-5-A hydrolase activity; AP5A hydrolase activity; Ap5a pyrophosphohydrolase activity; diadenosine 5',5'''-P1,P6-pentaphosphate hydrolase activity
Parent terms: is a pyrophosphatase activity
Aspect: molecular function
Evidence codes: IEA electronic annotation

Genes annotated directly (1):
- ANIA_06251 (polyphosphatase DDP1): enables, IEA
